# facial lymphatic vessel

Organism: Danio rerio
Source: ZFIN single-gene phenotypes, by affected structure or process
Aspect: zebrafish anatomy

Genes whose perturbation gives this phenotype (5):
- flt4 (fms related receptor tyrosine kinase 4): (lymphangiogenesis decreased process quality) nz150Tg + MO3-flt4 ZDB-PUB-140607-9; (lymphangiogenic sprout aplastic) nz150Tg + MO3-flt4 ZDB-PUB-140607-9; (lateral region decreased length) nz150Tg + MO3-flt4 ZDB-PUB-140607-9; 1 more
- hhex (hematopoietically expressed homeobox): (decreased amount) hhex<s722/s722>; nz101Tg ZDB-PUB-180715-2; (decreased amount) hhex<s721/s721>; nz101Tg ZDB-PUB-180715-2
- plxnd1 (plexin D1): (spatial pattern) plxnd1<nz75/nz75>; nz101Tg/nz101Tg; s843Tg/s843Tg ZDB-PUB-221008-3; (spatial pattern) nz101Tg/nz101Tg; s843Tg/s843Tg + MO2-plxnd1 ZDB-PUB-221008-3; (spatial pattern) plxnd1<fov01b/+>; plxnd1<nz75/+>; nz101Tg/nz101Tg; s843Tg/s843Tg ZDB-PUB-221008-3
- ccbe1 (collagen and calcium binding EGF domains 1): (lymphangiogenesis decreased process quality) nz150Tg + MO1-ccbe1 ZDB-PUB-140607-9; (lateral region decreased length) nz150Tg + MO1-ccbe1 ZDB-PUB-140607-9
- vegfc (vascular endothelial growth factor c): (lymphangiogenesis decreased occurrence) vegfc<hu5055/hu5055>; nz101Tg; y7Tg ZDB-PUB-170115-4; (lymphangiogenesis decreased process quality) vegfc<hu5055/hu5055>; nz150Tg ZDB-PUB-140607-9

Identifier: ZFA:0005108
Synonyms: FL
Parent terms: is a lymph vessel; part of facial lymphatic network
